# abdominal aortic aneurysm

Organism: Rattus norvegicus
Source: Rat Genome Database disease ontology annotations
Evidence codes: IAGP association of genotype and phenotype; IDA direct assay; IEP expression pattern; IMP mutant phenotype; ISO sequence orthology

An aortic aneurysm that is located in the abdominal aorta.

Genes annotated directly (74):
- Ace (angiotensin I converting enzyme): treatment, IMP PMID:24602481
- Ace2 (angiotensin converting enzyme 2): ISO from CTD PMID:25301841
- Adm (adrenomedullin): ISO PMID:16524566
- Agt (angiotensinogen): ISO from CTD PMID:16514081
- Agtr1a (angiotensin II receptor, type 1a): ISO PMID:18451329; ISO from CTD PMID:22539767
- Ahcy (adenosylhomocysteinase): susceptibility, ISO PMID:18635682
- Apoe (apolipoprotein E): ISO PMID:10841519 | disease progression, ISO PMID:10848855
- Casp3 (caspase 3): IEP PMID:15238617
- Cav1 (caveolin 1): ISO PMID:24329494
- Ccl2 (C-C motif chemokine ligand 2): IEP PMID:18482727
- Col11a1 (collagen type XI alpha 1 chain): ISO from ClinVar PMID:17182944
- Col3a1 (collagen type III alpha 1 chain): ISO from ClinVar PMID:21637106
- Crp (C-reactive protein): ISO PMID:30004237
- Csf2 (colony stimulating factor 2): IEP PMID:15238617 | severity, IEP PMID:15010288
- Dab2ip (DAB2 interacting protein): ISO from CTD PMID:20622881; ISO PMID:20622881; ISO PMID:31028191 | sexual dimorphism, ISO PMID:28698188
- Dapk1 (death associated protein kinase 1): ISO from CTD PMID:34796763
- Ehf (ets homologous factor): treatment, IMP PMID:14662712
- Eln (elastin): ISO PMID:15944607 | treatment, IDA PMID:18585885
- Ezh2 (enhancer of zeste 2 polycomb repressive complex 2 subunit): ISO PMID:31028191
- Faslg (Fas ligand): IEP PMID:15238617
- Fbn1 (fibrillin 1): ISO from ClinVar PMID:25741868
- Flna (filamin A): ISO from ClinVar
- Folh1 (folate hydrolase 1): susceptibility, ISO PMID:18635682
- Ftl1 (ferritin light chain 1): ISO from ClinVar PMID:18414213
- Fto (FTO, alpha-ketoglutarate dependent dioxygenase): ISO PMID:32042813
- Gatm (glycine amidinotransferase): ISO PMID:22797469
- Gpx1 (glutathione peroxidase 1): treatment, ISO PMID:21530968; ISO PMID:24337353
- Gpx3 (glutathione peroxidase 3): treatment, ISO PMID:21530968; ISO PMID:24337353
- Hmox1 (heme oxygenase 1): ISO PMID:12182912
- Ifng (interferon gamma): IEP PMID:15238617
- Il10 (interleukin 10): IEP PMID:15238617
- Il1b (interleukin 1 beta): IEP PMID:15238617
- Itgam (integrin subunit alpha M): ISO PMID:33749307 | ameliorates, ISO PMID:33749307
- Itgav (integrin subunit alpha V): ISO PMID:16809548
- Kng1 (kininogen 1): IAGP PMID:15238617
- Lox (lysyl oxidase): IDA PMID:10965315
- Mapk8 (mitogen-activated protein kinase 8): ISO PMID:16311603
- Mir363 (microRNA 363): ISO PMID:31028191
- Mmp1 (matrix metallopeptidase 1): ISO PMID:16293969
- Mmp12 (matrix metallopeptidase 12): ISO PMID:16115023
- Mmp13 (matrix metallopeptidase 13): ISO PMID:15156361
- Mmp14 (matrix metallopeptidase 14): IEP PMID:15300177; ISO PMID:11877705; ISO from CTD PMID:19010778
- Mmp2 (matrix metallopeptidase 2): IDA PMID:15300177; IEP PMID:15238617; IEP PMID:20016209 | treatment, IDA PMID:21256058; IEP PMID:24484904
- Mmp3 (matrix metallopeptidase 3): IEP PMID:15238617
- Mmp8 (matrix metallopeptidase 8): ISO PMID:16432074 | severity, ISO PMID:16432074
- Mmp9 (matrix metallopeptidase 9): ISO PMID:16432074; ISO from CTD PMID:17196988 | severity, ISO PMID:16432074 | treatment, IDA PMID:21256058
- Mthfd1 (methylenetetrahydrofolate dehydrogenase, cyclohydrolase and formyltetrahydrofolate synthetase 1): susceptibility, ISO PMID:18635682
- Mthfr (methylenetetrahydrofolate reductase): ISO PMID:17398378
- Mtr (5-methyltetrahydrofolate-homocysteine methyltransferase): susceptibility, ISO PMID:18635682
- Mtrr (5-methyltetrahydrofolate-homocysteine methyltransferase reductase): susceptibility, ISO PMID:18635682
- Myh11 (myosin heavy chain 11): ISO PMID:30004237
- Mylk (myosin light chain kinase): ISO from ClinVar PMID:28492532
- Ncf1 (neutrophil cytosolic factor 1): ISO from CTD PMID:16864727
- Nnmt (nicotinamide N-methyltransferase): susceptibility, ISO PMID:18635682
- Nono (non-POU domain containing, octamer-binding): ameliorates, ISO PMID:31512366
- Nos2 (nitric oxide synthase 2): IEP PMID:15800493
- Nr1h3 (nuclear receptor subfamily 1, group H, member 3): ISO PMID:16311343
- P2ry12 (purinergic receptor P2Y12): IMP PMID:19028049
- Parp1 (poly (ADP-ribose) polymerase 1): ISO from CTD PMID:30354818
- Pla2g7 (phospholipase A2 group VII): ISO PMID:11807372
- Pon1 (paraoxonase 1): susceptibility, ISO PMID:18635682
- Postn (periostin): ISO PMID:24260297
- Ptgs2 (prostaglandin-endoperoxide synthase 2): ISO from CTD PMID:16514081
- RT1-Ba (RT1 class II, locus Ba): ISO PMID:17182961
- RT1-Db1 (RT1 class II, locus Db1): ISO PMID:16879749
- Sell (selectin L): IEP PMID:15998669
- Serpine1 (serpin family E member 1): IMP PMID:20554458
- Slc19a1 (solute carrier family 19 member 1): susceptibility, ISO PMID:18635682
- Smad3 (SMAD family member 3): ISO from ClinVar
- Sod2 (superoxide dismutase 2): IEP PMID:17196988; ISO from CTD PMID:17196988
- Sort1 (sortilin 1): ISO PMID:28698188
- Tgfbr1 (transforming growth factor, beta receptor 1): ISO from ClinVar PMID:25741868
- Timp4 (TIMP metallopeptidase inhibitor 4): IEP PMID:15238617
- Tyms (thymidylate synthetase): susceptibility, ISO PMID:18635682

Shown not to apply (3):
- Mmp12 : no association, ISO PMID:16082623
- Mmp13 : no association, ISO PMID:15944607
- Mmp2 : no association, ISO PMID:16458924

Identifier: DOID:7693
Synonyms: AAA
Parent terms: is a aortic aneurysm
